Organism: Rattus norvegicus
Source: miEAA, GO Annotations indirect mature

microRNAs (9):
rno-miR-132-3p rno-miR-144-3p rno-miR-21-3p rno-miR-21-5p rno-miR-212-3p rno-miR-216a-5p rno-miR-26a-5p rno-miR-26b-5p rno-miR-351-5p

microRNA set: negative regulation of keratinocyte migration (GO:0051548)
